SAP30
Homo sapiens, miEAA, TransmiR Transcription factors precursor

microRNAs (88):
- hsa-mir-6514
- hsa-mir-3150a
- hsa-mir-17
- hsa-mir-6812
- hsa-mir-6508
- hsa-mir-4781
- hsa-mir-942
- hsa-mir-6768
- hsa-mir-320a
- hsa-mir-6855
- hsa-mir-6873
- hsa-mir-16-2
- hsa-mir-1181
- hsa-mir-6735
- hsa-mir-548d-1
- hsa-mir-5697
- hsa-mir-3939
- hsa-mir-648
- hsa-mir-3146
- hsa-mir-185
- hsa-mir-548l
- hsa-mir-6816
- hsa-mir-635
- hsa-mir-6516
- hsa-mir-1236
- hsa-mir-6862-1
- hsa-mir-3122
- hsa-mir-10396a
- hsa-mir-3657
- hsa-mir-6754
- hsa-mir-5187
- hsa-mir-3912
- hsa-mir-5088
- hsa-mir-4258
- hsa-mir-106b
- hsa-mir-6733
- hsa-mir-4485
- hsa-mir-1183
- hsa-mir-3158-1
- hsa-mir-4766
- hsa-mir-3691
- hsa-mir-4771-2
- hsa-mir-7161
- hsa-mir-4647
- hsa-mir-7-3
- hsa-mir-7109
- hsa-mir-593
- hsa-mir-101-2
- hsa-mir-3648-2
- hsa-mir-7112
- hsa-mir-4512
- hsa-mir-4765
- hsa-mir-3199-2
- hsa-mir-616
- hsa-mir-6862-2
- hsa-mir-25
- hsa-mir-6125
- hsa-mir-3913-1
- hsa-mir-22
- hsa-mir-20a
- hsa-mir-548aw
- hsa-mir-9851
- hsa-mir-4750
- hsa-mir-130b
- hsa-mir-18a
- hsa-mir-3163
- hsa-mir-4306
- hsa-mir-6719
- hsa-mir-4263
- hsa-mir-6780b
- hsa-mir-4730
- hsa-mir-3680-2
- hsa-mir-6869
- hsa-mir-6783
- hsa-mir-12136
- hsa-mir-1307
- hsa-mir-93
- hsa-mir-6851
- hsa-mir-6834
- hsa-mir-6729
- hsa-mir-15b
- hsa-mir-628
- hsa-mir-92a-1
- hsa-mir-6775
- hsa-mir-301b
- hsa-mir-19a
- hsa-mir-19b-1
- hsa-mir-6079
